Profound Intellectual Disabilities
Homo sapiens, Harmonizome dataset DisGeNET Gene-Disease Associations

Link: https://www.disgenet.org/browser/0/1/0/C3161330
Set type: disease
Association: gene-disease associations curated from genetic association studies
Measurement: genetic association by data aggregation from genome-wide association and other genetic association studies

Genes (112):
- RNASEH2B (ribonuclease H2 subunit B)
- IFIH1 (interferon induced with helicase C domain 1)
- OFD1 (OFD1 centriole and centriolar satellite protein)
- VPS53 (VPS53 subunit of GARP complex)
- ALG13 (ALG13 UDP-N-acetylglucosaminyltransferase subunit)
- ZNF41 (zinc finger protein 41)
- USP9X (ubiquitin specific peptidase 9 X-linked)
- FTSJ1 (FtsJ RNA 2'-O-methyltransferase 1)
- SLC9A6 (solute carrier family 9 member A6)
- PCDH19 (protocadherin 19)
- ARHGEF6 (Rac/Cdc42 guanine nucleotide exchange factor 6)
- RPS6KA3 (ribosomal protein S6 kinase A3)
- MECP2 (methyl-CpG binding protein 2)
- SMS (spermine synthase)
- IL1RAPL1 (interleukin 1 receptor accessory protein like 1)
- USP27X (ubiquitin specific peptidase 27 X-linked)
- SPTAN1 (spectrin alpha, non-erythrocytic 1)
- PIK3R2 (phosphoinositide-3-kinase regulatory subunit 2)
- PIGP (phosphatidylinositol glycan anchor biosynthesis class P)
- FGFR3 (fibroblast growth factor receptor 3)
- CRPPA (CDP-L-ribitol pyrophosphorylase A)
- ASXL1 (ASXL transcriptional regulator 1)
- ADAR (adenosine deaminase RNA specific)
- UBTF (upstream binding transcription factor)
- ZNF711 (ZFX family zinc finger ZNF711)
- TREX1 (three prime repair exonuclease 1)
- NGLY1 (N-glycanase 1)
- POMGNT1 (protein O-linked mannose N-acetylglucosaminyltransferase 1 (beta 1,2-))
- FKRP (fukutin related protein)
- UNC80 (unc-80 subunit of NALCN channel complex)
- DLG3 (discs large MAGUK scaffold protein 3)
- UPF3B (UPF3B regulator of nonsense mediated mRNA decay)
- CDKL5 (cyclin dependent kinase like 5)
- PCDH12 (protocadherin 12)
- ARX (aristaless related homeobox)
- IDS (iduronate 2-sulfatase)
- NEXMIF (neurite extension and migration factor)
- ST3GAL3 (ST3 beta-galactoside alpha-2,3-sialyltransferase 3)
- RAB39B (RAB39B, member RAS oncogene family)
- STRA6 (signaling receptor and transporter of retinol STRA6)
- HSPD1 (heat shock protein family D (Hsp60) member 1)
- ASXL3 (ASXL transcriptional regulator 3)
- LARGE1 (LARGE xylosyl- and glucuronyltransferase 1)
- WDR45B (WD repeat domain 45B)
- AIMP2 (aminoacyl tRNA synthetase complex interacting multifunctional protein 2)
- BUB1B (BUB1 mitotic checkpoint serine/threonine kinase B)
- RAB18 (RAB18, member RAS oncogene family)
- ARV1 (ARV1 fatty acid homeostasis modulator)
- TSPAN7 (tetraspanin 7)
- ZNF81 (zinc finger protein 81)
- DMD (dystrophin)
- TBCD (tubulin folding cofactor D)
- IQSEC2 (IQ motif and Sec7 domain ArfGEF 2)
- SEPSECS (Sep (O-phosphoserine) tRNA:Sec (selenocysteine) tRNA synthase)
- IER3IP1 (immediate early response 3 interacting protein 1)
- SAMHD1 (SAM and HD domain containing deoxynucleoside triphosphate triphosphohydrolase 1)
- ATP6V1E1 (ATPase H+ transporting V1 subunit E1)
- ERCC6 (ERCC excision repair 6, chromatin remodeling factor)
- PTCHD1 (patched domain containing 1)
- SHROOM4 (shroom family member 4)
- HCFC1 (host cell factor C1)
- VARS1 (valyl-tRNA synthetase 1)
- DNM1L (dynamin 1L)
- FKTN (fukutin)
- SLC9A7 (solute carrier family 9 member A7)
- CNPY3 (canopy FGF signaling regulator 3)
- POMT1 (protein O-mannosyltransferase 1)
- ST3GAL5 (ST3 beta-galactoside alpha-2,3-sialyltransferase 5)
- FH (fumarate hydratase)
- SCN8A (sodium voltage-gated channel alpha subunit 8)
- RNF113A (ring finger protein 113A)
- AGTR2 (angiotensin II receptor type 2)
- CLIC2 (CLIC family member 2)
- OCLN (occludin)
- NDE1 (nudE neurodevelopment protein 1)
- TUBA8 (tubulin alpha 8)
- YARS2 (tyrosyl-tRNA synthetase 2)
- DPM3 (dolichyl-phosphate mannosyltransferase subunit 3, regulatory)
- ATIC (5-aminoimidazole-4-carboxamide ribonucleotide formyltransferase/IMP cyclohydrolase)
- ATP6V0A2 (ATPase H+ transporting V0 subunit a2)
- KCNJ6 (potassium inwardly rectifying channel subfamily J member 6)
- CCDC88A (coiled-coil and HOOK domain protein 88A)
- POMT2 (protein O-mannosyltransferase 2)
- HUWE1 (HECT, UBA and WWE domain containing E3 ubiquitin protein ligase 1)
- CNKSR2 (connector enhancer of kinase suppressor of Ras 2)
- MID2 (midline 2)
- ATP6V1A (ATPase H+ transporting V1 subunit A)
- PRPS1 (phosphoribosyl pyrophosphate synthetase 1)
- PIGG (phosphatidylinositol glycan anchor biosynthesis class G (EMM blood group))
- KIF1A (kinesin family member 1A)
- AP1S2 (adaptor related protein complex 1 subunit sigma 2)
- ZNHIT3 (zinc finger HIT-type containing 3)
- SYP (synaptophysin)
- GUF1 (GTP binding elongation factor GUF1)
- ACSL4 (acyl-CoA synthetase long chain family member 4)
- SYNJ1 (synaptojanin 1)
- SLC1A2 (solute carrier family 1 member 2)
- ELOVL4 (ELOVL fatty acid elongase 4)
- RNASEH2C (ribonuclease H2 subunit C)
- PUS3 (pseudouridine synthase 3)
- ADAM22 (ADAM metallopeptidase domain 22)
- GDI1 (GDP dissociation inhibitor 1)
- RNASEH2A (ribonuclease H2 subunit A)
- MTR (5-methyltetrahydrofolate-homocysteine methyltransferase)
- VPS11 (VPS11 core subunit of CORVET and HOPS complexes)
- STEEP1 (STING1 ER exit protein 1)
- CLCN4 (Cl-/H+ antiporter 4)
- HGSNAT (heparan-alpha-glucosaminide N-acetyltransferase)
- SLC39A8 (solute carrier family 39 member 8)
- FRMPD4 (FERM and PDZ domain containing 4)
- PAK3 (p21 (RAC1) activated kinase 3)
- MED12 (mediator complex subunit 12)
